Disease: familial hyperinsulinemic hypoglycemia 8
Species: Caenorhabditis elegans
Database: Alliance of Genome Resources disease annotations
Description: A hyperinsulinemic hypoglycemia characterized by protein-related hypoglycemia and persistent mild hyperammonemia and that has material basis in homozygous mutation in the SLC25A36 gene on chromosome 3q23.
Identifier: DOID:0081328
Synonyms: HHF8
Parent terms: is a autosomal recessive disease; is a hyperinsulinemic hypoglycemia
Evidence codes: IEA electronic annotation

Associated genes (1):
- T09F3.2 (uncharacterized protein): implicated via orthology, IEA based on RIM2 (Sce), SLC25A36 (Hsa)
